GO term: Atg8 activating enzyme activity
Species: Mus musculus
Database: Gene Ontology annotations
Description: Catalysis of the activation of the small ubiquitin-related modifier APG8, through the formation of an ATP-dependent high-energy thiolester bond.
Identifier: GO:0019779
Synonyms: APG7
Parent terms: is a ubiquitin-like modifier activating enzyme activity
Aspect: molecular function
Evidence codes: IBA biological aspect of ancestor; IDA direct assay

Genes annotated directly (1):
- Atg7 (autophagy related 7): enables, IDA (has input Gabarapl2) PMID:11890701; IDA (has input Map1lc3b) PMID:11890701; IDA (has input Gabarapl1) PMID:11890701; IBA
